Phenotype: leukocyte migration involved in inflammatory response
Species: Danio rerio
Database: ZFIN single-gene phenotypes, by affected structure or process
Description: The movement of a leukocyte within or between different tissues and organs of the body contributing to an inflammatory response.
Identifier: GO:0002523
Parent terms: is a leukocyte migration; part of inflammatory response
Aspect: biological process

Genes whose perturbation gives this phenotype (1):
- clint1a (clathrin interactor 1a): (increased occurrence) clint1a<hi1520Tg/hi1520Tg> (AB) ZDB-PUB-090706-18
